Notch signaling pathway involved in arterial endothelial cell fate commitment
Gallus gallus, Gene Ontology annotations

The series of molecular signals initiated by binding of an extracellular ligand to a Notch receptor on the surface of the target cell and contributing to the commitment of a cell to an arterial endothelial cell fate.

Identifier: GO:0060853
Synonyms: Notch signalling pathway involved in arterial endothelial cell fate commitment
Parent terms: is a Notch signaling pathway; part of arterial endothelial cell fate commitment
Aspect: biological process
Evidence codes: IEA electronic annotation

Genes annotated directly (1):
- DLL1 (delta like canonical Notch ligand 1): involved in, IEA
